GO term: U2 snRNA binding
Species: Saccharomyces cerevisiae S288C
Database: Gene Ontology annotations
Description: Binding to a U2 small nuclear RNA (U2 snRNA).
Identifier: GO:0030620
Parent terms: is a snRNA binding
Aspect: molecular function
Evidence codes: IBA biological aspect of ancestor; IDA direct assay; IEA electronic annotation; IMP mutant phenotype; IPI physical interaction

Genes annotated directly (10):
- CRM1 (exportin CRM1): enables, IDA PMID:31189105
- CUS2 (U2 snRNP complex subunit CUS2): enables, IDA PMID:17403781; IDA PMID:26631165; IMP PMID:26631165; IMP PMID:9710584
- LEA1 (U2 snRNP complex subunit LEA1): enables, IEA; IBA
- LSM2 (Sm-like protein LSM2): enables, IBA
- MEX67 (Mex67p): enables, IDA PMID:31189105
- MSL1 (U2 snRNP complex subunit MSL1): enables, IPI with LSR1 (has input LSR1) PMID:8649387
- PRP8 (U4/U6-U5 snRNP complex subunit PRP8): enables, IDA PMID:23393194
- RSE1 (U2 snRNP complex subunit RSE1): enables, IDA PMID:10369685; IBA
- SPT5 (transcription elongation factor SPT5): enables, IDA PMID:31289129
- YJU2 (mRNA splicing protein YJU2): enables, IDA PMID:23438600

Complexes and other annotated entities (1):
- SF3B complex: enables, IPI PMID:15565172
